Organism: Homo sapiens
Source: Harmonizome dataset GO Biological Process Annotations 2023
Set type: biological process
Association: gene-biological process associations from curated gene annotations
Measurement: association by literature curation

Genes (145):
ABI2, ADGRG1, ADRA2A, AGTR1, AIF1, ARHGAP1, ARHGAP29, ARHGAP35, ARHGAP4, ARHGAP5, ARHGAP6, ARHGDIA, ARHGDIB, ARHGDIG, ARHGEF1, ARHGEF11, ARHGEF3, ART4, BRAP, BRK1, CCNA2, CDH13, CDK2, CDKN1A, CDKN2A,
CELSR1, CFL1, CNKSR2, COL1A2, CRKL, CTNNAL1, CYFIP1, DBNL, DOK2, DOK3, DOK4, DOK5, DOK6, ELMO1, EPS8, EPS8L1, EPS8L2, EPS8L3, ERAS, FARP2, FGF2, G3BP1, G3BP2, GARRE1, GDI1,
GNA12, GNA13, GNB1, GPSM2, GRAP, GRAP2, GRB2, HACD3, HACE1, HRAS, IGF1, KPNB1, KRAS, KSR1, LIMK1, MAPKAPK5, MRAS, MYO9B, NCKAP1, NF1, NGFR, NKIRAS1, NKIRAS2, NRAS, NTN1,
ORC3, PARK7, PDPN, PHACTR4, PLCE1, PLD1, PLEKHG7, PLK2, RAC1, RAC3, RACGAP1, RALA, RALB, RALGDS, RALGPS1, RALGPS2, RAP1A, RAP1B, RAP1BL, RAP2A, RAP2B, RAP2C, RAPGEF1, RAPGEF2, RAPGEF3,
RAPGEF4, RAPGEF5, RAPGEF6, RAPGEFL1, RASGEF1A, RASGEF1B, RASGEF1C, RASGRF1, RASGRF2, RASGRP1, RASGRP2, RASGRP3, RASGRP4, RASSF1, RB1, RGL1, RGL2, RGL3, RGL4, RHOA, RHOB, RHOD, RHOG, RIPOR1, RIT1,
RIT2, ROCK1, ROCK2, ROPN1B, RRAS, RRAS2, RTKN, SGSM3, SHOC2, SHTN1, SOS1, SOS2, TAX1BP3, TIAM1, TNFRSF25, TP53, USP50, USP8, WAS, WASF1

Set: Ras protein signal transduction
A series of molecular signals within the cell that are mediated by a member of the Ras superfamily of proteins switching to a GTP-bound active state. (Gene Ontology, GO_0007265)
Link: http://amigo.geneontology.org/amigo/term/GO_0007265
